Organism: Mus musculus
Source: SMPDB, Enrichment Map gene sets
Note: members projected from human orthologs

Genes (8):
- Gng2 (guanine nucleotide binding protein (G protein), gamma 2)
- Gnaq (guanine nucleotide binding protein, alpha q polypeptide)
- Gnb1 (guanine nucleotide binding protein (G protein), beta 1)
- Plcb1 (phospholipase C, beta 1)
- Prkcb (protein kinase C, beta)
- Nfkb1 (nuclear factor of kappa light polypeptide gene enhancer in B cells 1, p105)
- Hrh1 (histamine receptor H1)
- Itpr1 (inositol 1,4,5-trisphosphate receptor 1)

Pathway: Pheniramine H1-Antihistamine Action
Identifier: SMP0056662
